Organism: Homo sapiens
Source: MSigDB 2026.2.Hs, BioCarta pathways

Members (12):
APAF1, ARHGAP5, ARHGDIB, CASP1, CASP10, CASP3, CASP8, CASP9, GZMB, JUN, PARP1, PRF1

Gene list: BIOCARTA_D4GDI_PATHWAY
D4-GDI Signaling Pathway. D4-GDI (GDP dissociation inhibitor) is a negative regulator of the ras related Rho Family of GTPases. Since the rho GTPases promote cytoskeletal and membrane changes associated with apoptotic cell death, the removal of the D4-GDI block through its cleavage is important for inducing apoptosis. Caspase-3 cleaves the 28 kDa mature form of D4-GDI to give a 5 kDa and 23 kDa Size fragment. The 23 kDa fragment then translocates to the nucleus. The mechanisms involving cleavage of D4-GDI with apoptosis are not presently known. Activation of the Jun N-Terminal kinase, a regulator of apoptosis, may be one of the mechanisms.
